# macroautophagy (GO:0016236)

Organism: Drosophila melanogaster
Source: FlyEnrichr library GO Biological Process 2018
Set type: genes annotated to a Gene Ontology biological process

Genes (40):
- Sec23 (Secretory 23)
- Epg5 (ectopic P-granules autophagy protein 5)
- car (carnation)
- lqf (liquid facets)
- Vps16A (Vacuolar protein sorting 16A)
- dor (deep orange)
- CG32087 (uncharacterized protein)
- TER94 (Transitional endoplasmic reticulum 94)
- Vps28 (Vacuolar protein sorting 28)
- Atg18a (Autophagy-related 18a)
- Vamp7 (Vesicle-associated membrane protein 7)
- fab1 (fab1 kinase)
- lft (lowfat)
- lt (light)
- Atg10 (Autophagy-related 10)
- tank (tank)
- ref(2)P (refractory to sigma P)
- Atg7 (Autophagy-related 7)
- Vps11 (Vacuolar protein sorting 11)
- Syx17 (Syntaxin 17)
- Atg8a (Autophagy-related 8a)
- cac (cacophony)
- rush (rush hour)
- Atg13 (Autophagy-related 13)
- Atg1 (Autophagy-related 1)
- Atg5 (Autophagy-related 5)
- Atg2 (Autophagy-related 2)
- Snap29 (Synaptosomal-associated protein 29kDa)
- Atg8b (Autophagy-related 8b)
- Vps4 (Vacuolar protein sorting 4)
- Atg16 (Autophagy-related 16)
- Vps39 (Vacuolar protein sorting 39)
- Trpml (Transient receptor potential cation channel, mucolipin)
- Atg17 (Autophagy-related 17)
- Vps25 (Vacuolar protein sorting 25)
- Tango5 (Transport and Golgi organization 5)
- Vha100-1 (Vacuolar H[+] ATPase 100kD subunit 1)
- stj (straightjacket)
- Atg12 (Autophagy-related 12)
- Vps15 (Vacuolar protein sorting 15)
